Disease: Osteochondroma
Species: Homo sapiens
Database: Rat Genome Database disease ontology annotations
Description: A cartilage-capped benign tumor that often appears as a stalk on the surface of bone. It is probably a developmental malformation rather than a true neoplasm and is usually found in the metaphysis of the distal femur, proximal tibia, or proximal humerus. Osteochondroma is the most common of benign bone tumors.
Identifier: DOID:9005193
Synonyms: cartilaginous exostosis; Chondrosteoma; Osteocartilaginous Exostosis; osteochondromas
Parent terms: is a osteochondrodysplasia; is a chondroma; is a Bone Tissue Neoplasms
Child terms with annotated genes: Osteochondromatosis (10); JOINT CONTRACTURES, OSTEOCHONDROMAS, AND B-CELL LYMPHOMA (1)
Evidence codes: EXP inferred from experiment; IAGP association of genotype and phenotype

Genes annotated directly (3):
- EXT1 (exostosin glycosyltransferase 1): IAGP from ClinVar PMID:25741868
- EXT2 (exostosin glycosyltransferase 2): IAGP from ClinVar PMID:10679937
- PTPN11 (protein tyrosine phosphatase non-receptor type 11): EXP from CTD PMID:20577567

Further genes annotated to more specific terms (8):
- CEP290 (centrosomal protein 290)
- HSPG2 (heparan sulfate proteoglycan 2)
- IL6ST (interleukin 6 cytokine family signal transducer)
- LIFR (LIF receptor subunit alpha)
- NFATC2 (nuclear factor of activated T cells 2)
- PDE4D (phosphodiesterase 4D)
- PLCB4 (phospholipase C beta 4)
- PTH1R (parathyroid hormone 1 receptor)
